# Golgi localization

Organism: Homo sapiens
Source: Gene Ontology annotations
Aspect: biological process
Evidence codes: IBA biological aspect of ancestor; IDA direct assay; IEA electronic annotation; IMP mutant phenotype

Any process in which the Golgi is transported to, and/or maintained in, a specific location within the cell.

Genes annotated directly (3):
- ARCN1 (archain 1 coat protein complex I subunit delta): involved in, IBA
- HOOK3 (hook microtubule tethering protein 3): involved in, IMP PMID:11238449
- STK25 (serine/threonine kinase 25): involved in, IDA PMID:15037601; IEA

Further genes annotated to more specific terms (9):
ARHGAP21 CDC42 COPG1 NHERF1 PDCD10 RIPOR1 TBCCD1 UVRAG YWHAZ

Identifier: GO:0051645
Synonyms: establishment and maintenance of Golgi localization; Golgi apparatus localization; Golgi body localization; Golgi localisation
Parent terms: is a organelle localization
Child terms with annotated genes: establishment of Golgi localization (8); maintenance of Golgi location (3)
